Relations of Homo sapiens FBXL5 in MSigDB transcription factor motif sets, through Pathway Commons

FBXL5 has its expression controlled by ESRRA; ETS2.